Organism: Drosophila melanogaster
Source: Alliance of Genome Resources curated wild-type expression

Genes expressed here (2):
- dsx (doublesex): (adult stage, in situ reporter) PMID:27855059
- VGlut (Vesicular glutamate transporter): (adult stage, in situ reporter) PMID:27855059

Structure: adult glutamatergic doublesex AbN (female) neuron
Adult doublesex AbN neuron of the adult female that is also glutamatergic (Pavlou et al., 2016). Some of these neurons innervate the internal genitalia, including muscles of the uterus, spermathecal and parovarian ducts (Pavlou et al., 2016). Some of these neurons appear to be synapsed by the GABAergic AbN neurons (Pavlou et al., 2016). There are approximately 100 of these cells per female (Pavlou et al., 2016).
Identifier: FBbt:00047379
Synonyms: dsx/vGlut-Abg (female)
Parent terms: is a adult abdominal doublesex (female) neuron; is a adult glutamatergic doublesex AbN neuron
